# cyclin K-CDK12 complex

Organism: Macaca mulatta
Source: Gene Ontology annotations
Aspect: cellular component
Evidence codes: IEA electronic annotation

A protein complex consisting of cyclin Kand cyclin-dependent kinase 12 (CDK12). Cyclins are characterized by periodicity in protein abundance throughout the cell cycle. Cyclin-dependent kinases represent a family of serine/threonine protein kinases that become active upon binding to a cyclin regulatory partner.

Genes annotated directly (2):
- CCNK (cyclin K): part of, IEA
- CDK12 (cyclin dependent kinase 12): part of, IEA

Identifier: GO:0002944
Parent terms: is a cyclin-dependent protein kinase holoenzyme complex
